# CTCF IMR90 HG19

Organism: Homo sapiens
Source: ChEA3, ENCODE ChIP-seq library
Content: genes bound by the factor in one ENCODE ChIP-seq experiment

Putative targets (1834):
TUBE1, DDX50, EHD2, ZNF593, NEK7, DNAJC18, NR2C1, PKN2, GPAT4, STEAP2, SNX14, RPS10, DCLK2, ZNF438, MLNR, GGCX, PCDHGA2, CIB2, ZBBX, NDUFB3, ENOSF1, MRPL34, PITX3, TNS1, SNORD111B,
SCG2, TCTN3, FBXO42, IER2, RTN3, TST, NOP10, COG2, MN1, COL6A1, ZNF398, AARS2, PGD, DDOST, TAF13, MAP2, SH3GL1, MBTPS2, PIGC, ACTL8, PTGER1, AADAT, GPR160, TIMM8B, SLC50A1,
POFUT1, AP5M1, POLR3B, CYB561D1, SLC31A2, GSS, NAAA, DNM1, OMA1, HPS6, CAV1, GRK2, ODAD3, FA2H, ABLIM3, PDS5A, GALNT16, SKIL, PDS5B, LMCD1, RPS15, CPNE4, ACKR3, CAMK2D, RPRM,
ERO1A, ZC4H2, C1QBP, TMED8, TBPL2, FAM3C, SLC39A6, POLRMT, E2F7, ZNF425, ZNF691, ASIC1, RBPJ, SLC25A51, INPP4B, SNCAIP, MYSM1, EZR, ARSJ, CRACR2A, NOAZFP, DNAAF5, LPIN1, NOXA1, TBC1D9B,
CYRIB, THYN1, BORCS5, SMPDL3B, LPGAT1, ARG2, JAK2, RAB14, EXOC5, RGS2, CCDC90B, ARHGDIA, ELOVL3, BBS5, RPL36, FNIP2, TRA2A, EMC9, EXD3, TTPAL, DOC2GP, ZNF627, ZNF282, MAST1, LINC00254,
ABI1, HS3ST1, ODAD1, RGPD8, MED28, PBLD, TRAM1L1, PSAT1, ZNF582, ARV1, PARP3, MIR4515, ZNF266, OSTM1, ERMN, RASGEF1C, NAP1L1, DDX20, DDX6, MIR1247, ITGA1, RWDD4, RBM34, CC2D1B, APLN,
LRRC42, FNIP1, FZD4, PLRG1, TADA1, MZT2B, COA3, ARL2-SNX15, PCDHGB7, ACOT13, GTF3C2, TRHDE, COL21A1, ZMYM6, RDX, LRRC20, RNF215, PLXNB3, SRSF4, TFAM, RPL38, ADORA2B, HMGXB3, MED12L, PGAP3,
ATP1B1, RPL24, NIP7, ERP29, USP2, KAT5, RPL36A, INTS1, KHDC4, SLC19A2, ZNF638, PPIH, TINF2, RUFY4, LOH12CR2, ITPKC, SNCB, NOD1, SAT1, PODXL2, PKNOX2, AGO1, PPIF, ADAMTSL5, LRRC8A,
PINK1, ITGA6, NPPC, UBL7, WRAP73, NFE2L3, MAP4K2, FAM66B, GEM, RCAN2, ZNF786, SLC2A11, PRKCG, ARL2, RARS2, TOX4, CILK1, EXOSC3, EEF1DP3, MAPK1IP1L, ITFG1, NUDT17, HSD17B6, PPAT, RBM10,
LRRC4C, SPC24, RNF141, BPGM, ESM1, MECR, OSBPL7, RHBDD2, FKBP1A, TMEM39A, SSBP1, ECHDC2, SCAP, LIN7B, ZNHIT2, SVIL, SNORD100, XXYLT1, EI24, PHKG1, NAA80, CCDC88A, ALG12, ARF6, YTHDF2,
MIR100HG, ZNF554, SNAPIN, RRP1B, DEF6, TMEM135, TAF12, STEAP1B, NCOA5, ZNF701, DHTKD1, EIF2B4, CNR1, RPS3A, AFF1, ZNF114, ACSL1, GTF2I, DOCK4, ELMOD1, LRRC71, GAPVD1, NOM1, PABPC4, IFI27L2,
MED23, DRAP1, TCERG1, RAB1A, GTF2H2C, SHC4, ABHD13, RGS7BP, NUP98, WDR70, SH3KBP1, POLR1D, ATP6V0B, MOB1B, RAD21-AS1, HPS3, GPC1, BLOC1S5, ZNF219, MTRR, MDM2, ZNF814, PPT1, ADD2, CAMLG,
KLHL27, IL6ST, TAFA2, MDC1, CIAO3, RBM19, KCNT1, COCH, SUGT1, PSMD9, ABCA2, NMUR1, SUMF2, KRT15, DNAJC25-GNG10, TGFB1, ECI1, TMEM120A, CALR3, SIL1, DYNLT2B, SLC22A17, UBA6, COBLL1, FBXW5,
BECN1, EEF2K, STEAP1, IQGAP2, HMGN3, DCBLD1, MUS81, TUBGCP5, ADPGK, KRIT1, ZNF589, AP4B1, RRS1, MAP4K5, CYP51A1, CSTF3, GPSM2, APOBEC3C, RINT1, ZNF765, OSMR, MIR449C, EFHD1, XKR5, ROMO1,
ZSWIM8, BICRA, NSMCE1, GSTP1, ZNF555, TRAPPC11, ALDH5A1, PKN3, CLGN, CNOT7, TMEM51, TMEM184C, SPRYD4, SPR, GFM1, ZNF22, MSL3B, SORL1, RAI14, DENR, UTP25, TMX1, SYN3, FOSL1, PRR5,
ATP6V1G2, GNAI2, ZNF280C, FOXC2, SNORA17A, TMEM106C, PCDHB18P, WWC1, FBXO6, HEY2, MAMLD1, GGNBP1, TIPARP, SMAGP, SGPL1, KIAA1191, CT45A1, MIR636, TSSK6, TOMM20L, TIAM1, MAPKBP1, EIF4E1B, ATOX1, RNF123,
CBLN2, CAMSAP1, TYRO3, OXTR, TBC1D2B, MOB3B, MEF2A, GPCPD1, PRSS30P, LIX1, ELAC1, RMDN1, PSD3, VDR, PDZD9, AQP11, MOXD1, QRFP, NMT2, DPP8, SHPK, CASP10, CDADC1, SLC25A36, WIF1,
SERGEF, MIR1322, PAK1, MB, GOT2, LYSMD1, CDC37L1, HAUS7, SWAP70, ANKHD1-EIF4EBP3, VPS4A, RADIL, CAPN1, ADPRS, CD8A, MICAL3, RNF144A, ZNF74, PRECSIT, PIK3IP1, PCDHB10, GUK1, TUBB2A, ZNF778, RFX3,
TIGD4, MPST, ANKS6, SLC25A6, FGFBP2, GAMT, OSBPL6, PEDS1, COQ10B, HOMER3, ANKFY1, NRIP2, CDCA7, CXCL2, PDE4A, CCDC83, GATAD1, SLC25A5-AS1, TNFRSF11A, WNK1, IER3IP1, FLRT3, FRG1, TSFM, ZNF205-AS1,
API5, MIR31HG, CENPF, RPL26L1, ENDOG, MFHAS1, WWC2, MIR718, BOLL, CLTB, NKIRAS1, ZNF598, BMP2K, GNAI1, CARM1, RNF224, PGM2, EFR3B, RAB32, SLC25A37, RBM45, NR2F1, USPL1, ZDHHC6, SCARA5,
NCOR1, MT1DP, PTPN13, ZCCHC4, GXYLT2, PPP1R14A, TLR1, GDE1, EP300, SCO1, MATK, CCZ1, CHD9, HINT3, MED4, MYO5A, ARIH2, RUFY2, COL15A1, RORA, MAP3K20, ATP5ME, RHOC, FAM162A, OR2L13,
TOMM7, LAMA3, LZIC, SEC62, ENOX1, EP400, LIPT1, ATM, ANKHD1, SLC30A1, SNX9, NOMO3, DHRS7, CALHM5, SNAR-G2, TRAPPC5, ZNF607, CCNYL1, SLC16A9, SEMA3G, SLC27A2, EHD3, MDP1, NCOA3, DNLZ,
SLC7A6OS, JDP2, MYBL1, ALDH3A2, INPP5E, IRAG1-AS1, ITGB3, DENND3, CGB2, TLE3, DNAJC25, VPS36, ANTXR1, TATDN2, ZNF212, SYS1, SGSM3, PRDX5, SMARCD1, TSC22D3, TXNRD1, DDHD2, QSOX1, BTC, TMSB10,
SRF, DRC2, SPATS2, ZDHHC7, C1QL4, TMC7, PIGK, PCDHB12, SLC9A5, IPO9, DENND4B, TEX22, FOXA3, ATXN3, IFI35, SLC35B2, HOOK2, CHN1, CARS2, HIRA, ADSS2, MBD2, CDK20, HS3ST3B1, ZNF521,
DDIT4, KCTD17, PUS7L, FBXO46, UBAC1, SNX19, PSMD1, MTHFD1L, DIP2B, TPGS2, OAT, NR4A3, NOC4L, CUEDC2, SERPINH1, MALAT1, GTF2F1, MITF, EXOSC1, GLTP, NAE1, CETN4P, MYO9A, LAMTOR1, MMP10,
GALNT11, TRO, ARF4, TGFBI, DNAJB14, NDUFB11, CMTR2, PCCB, BLOC1S5-TXNDC5, KIFC3, LRRC36, SPPL3, ANAPC7, ISOC1, LRRTM3, TMEM14A, PTK2, PPP6C, APBB1, NIPSNAP2, AMN1, CUX1, CGB1, PGP, ZFYVE9,
SIRT1, NBEAL2, PHKB, ELL, ARPP19, CDC42SE1, SSRP1, SDC1, STIMATE-MUSTN1, ARMC10, BAG1, KIFAP3, REEP5, MICAL1, ACP2, TRMT2A, RWDD3, CCDC7, FBXO43, GTPBP4, STK16, ZNF335, CRBN, MRPL58, AASDHPPT,
FTSJ3, TMED3, SETD7, IFT38, TNS3, MARVELD2, MEST, ZC3H7B, CHMP5, DET1, CREB3, ZNF611, HLX, DDX51, WDR82, HARS1, LIMS1, NOB1, TMEM44, SLK, IL15RA, NAPB, UBE2D1, MAPK14, HYCC2,
LMBR1L, ALKBH4, TNPO1, MKNK1, BCL2L11, PSMB4, IQCB1, NGFR, ZNF341, KCNF1, LRRC8C-DT, PYROXD2, MIR3939, RAB24, MFSD11, BCRP2, GCHFR, PRCP, TK1, MTMR6, SOCS4, LINC00473, SNORD50A, STARD10, VAPB,
DPYSL3, ANKRD46, OTUD3, CEP20, HMOX1, KRI1, FAM53B, AANAT, NRTN, SETD1A, CAB39L, RPIA, CASP3, GREB1L, VPS25, ARF1, BTBD18, RNF39, TMEM69, HACL2, SNRPF, CAB39, GGT7, TMT1B, PCSK5,
NR6A1, ZNF594, CELF1, ZNF621, ZNF25, RPS19, ZDHHC5, PPIL6, PCNX1, CTSC, RPL30, RAB11FIP2, CBS, PCGF6, GLRX5, KAT2B, REEP2, PIR, FAM50B, FAM225A, FAM171B, NTRK2, PCDHA2, LUZP1, ST3GAL5,
PRDM4, RHOJ, PAK2, YME1L1, XYLB, GDF15, THOC2, GRK4, TUBGCP3, GLB1L, ADAM30, ZKSCAN5, CTPS1, ASB8, POLR1F, TFAP4, SRRT, CENATAC, HIBCH, GNB1L, HACL1, RERE, PXN, CRYBB2P1, SNX3,
TTC39A, HCG25, B4GALNT1, PCDHB2, ANKRD30BL, FBXL13, AMFR, CCBE1, COG8, POFUT2, CPEB3, SNRPD1, TXNDC16, DRAM1, ABCA15P, ZNF346, MRPL38, DMAC2, MRPS2, DIP2A, CD82, ZNF789, VPS37D, ALG13, KIF26B,
BIRC3, WDR41, SNORD1C, MCM3AP-AS1, OGFRL1, SNHG20, BAIAP2, CHAC2, DDX46, MIR22, PLSCR3, OGDHL, TTLL4, RPL36A-HNRNPH2, DOP1A, MBOAT1, F5, ZNF354B, EIF3G, TMEM150A, EXTL3, GNPDA2, QDPR, GMDS, PPM1F,
TALDO1, TMEM41B, PIN1, SHTN1, GAS2L1, CFAP58, TAMM41, ADGRG6, SMOC1, BOLA3-DT, GTPBP8, SHOC2, NHEJ1, OTUD7B, HPS1, LAMA2, TMOD4, ZNF256, RP9P, NR3C2, RPLP0, NDUFA8, LMO1, SRSF3, YTHDC2,
MRPS33, NFKBIA, ATP6V1D, CTR9, ERLIN2, ASAP3, RELT, NFKBIL1, PTGES3, ZNF277, BRD7, HSPA2, UBE2K, TTC7B, INPP4A, ABCE1, HLCS, DNAJC11, HGF, GPRC5B, CEP120, CDCA8, TIMP2, COG3, RP2,
SAAL1, FNTB, PRKRA, CERS5, ZNF362, ERMP1, ADAMTS1, CT45A6, WIPF2, APBB2, IL12A, MELTF-AS1, PIGF, CAMK4, GOSR1, NTAN1, ATXN7L1, ZRANB2, CCDC149, ZNF772, VIRMA, FIP1L1, ENHO, SUPT3H, GGACT,
PDSS2, PHYH, PXK, SV2B, ABHD5, TTC39B, POLR2D, THAP2, PFN3, MS4A15, TMEM47, AP4E1, PCDHA4, CCND1, MIPEP, EPN2, RNLS, GPATCH2, ALX4, XRN2, FAM199X, MPPED2, CACNB3, SCN2A, ABHD8,
PODNL1, KCTD2, SLC25A4, CNKSR3, PPARG, WARS2, C2CD3, GLB1L3, SF3A3, PSAP, SLC6A15, SLC16A14, TPTE2P1, ANKRD63, RPS17, SEPTIN7P9, RFT1, NOC3L, SRSF9, NOL7, ATXN7L3B, NOL9, SAMD8, INPP5F, NLRX1,
ALDH7A1, ATAD2B, DHRS13, TEP1, IRF9, GGA2, SRGAP3, PRICKLE2, KY, DDX47, NID1, FLNB, GRPR, MARCHF7, DGAT2, MAT1A, TAF1C, ABCD4, PPARD, PCGF5, FBH1, MAN1A1, GDPD1, RPS28, TIPARP-AS1,
SPEF2, HNRNPUL1, FGF7, DBNL, ACTB, KRTAP1-1, CDC50A, FAM161B, FUZ, TRAM1, UGDH, CREG2, COA5, MIR1281, LINC00240, TMEM11, CCDC144NL, ANXA7, SLC25A44, FHIP2B, ZCCHC9, ANK3, PRKCQ, PCDHGA11, FECH,
RARS1, TPST1, M6PR, RIT1, RPP14, ANXA2P2, FASTKD3, LRRC8C, CAPN5, TMEM255B, HIF1AN, EGR4, MAPT, DCTN1, TTC5, PCDHB5, TMEM41A, PITPNA, KIF24, SNAI3-AS1, HSDL1, FCHO2, GYG1, SBDS, PKNOX1,
SIKE1, CDS2, ABCB7, PCDHB7, HYCC1, DERA, HECTD2, ZNF883, ARHGAP20, TLCD1, ADAMTS2, CTNNA2, CRK, TESK2, EEF1AKMT2, BBS10, ATP6V0E2, ZKSCAN7, RFXAP, MYO18A, NRG2, HARS2, TBC1D10B, FBXO7, MAP3K6,
METTL14, PIGH, NIPA1, MKNK2, PRSS50, RCC2, PCNA, PPP2CB, ZBTB33, TMEM208, ABCC10, USP38, RPS16, DYNLT5, UNC5B, PPP1R3C, MMP19, IGF1, LDAF1, FASN, PRDX3, ZBTB39, NDUFV1, ERI1, CAD,
IARS1, ZC3H7A, UBR3, PRPF6, CASTOR3P, UBR2, EPB41L2, TPCN1, IER5L, IFFO1, JADE1, FOXN2, CERS6, SGCZ, ANAPC11, SPECC1, NDST2, LINC00466, FBXO34, BLM, CROT, KLHL3, RAD51D, HEXIM2, CCZ1B,
TMEM18, VCF1, ZNFX1, ULK2, FAM124A, BCR, SH3PXD2A, CNEP1R1, MAU2, UBXN2B, RSPO2, GATA6, EHHADH, TRAF6, PPP1CB, RPL5, PRR16, CCM2, PARK7, ARSK, PRPF40B, ANKRD2, CIBAR1-DT, TOMM22, DPEP3,
PIGY, PTGR2, TSTD2, CCDC59, EXOG, CIBAR1, PHF24, MIMS1, SLC25A22, SLC30A5, ALDH6A1, NSUN6, STYK1, RBM47, TMEM184A, CD200, VPS37C, WDR18, PCM1, FBLN1, ANAPC4, USP15, CDC42BPG, FGD6, HSDL2,
HTR7, FSD1L, WLS, CDKN2D, CCDC148, NLE1, ACBD6, TMEM175, FOXD1, ACO1, RNMT, CDC25B, GAB1, PGAP2, GJC3, PPP1CA, TBC1D14, APBA3, SERTAD2, POFUT3, PELI1, NAA20, RHOT2, TPD52L1, H4C4,
SLC35B4, TPPP3, CX3CL1, NFE2, MIR152, SYT11, ILK, MREG, POLR2H, BDH2, POMT2, RHOT1, PFDN4, ZNF785, IGBP1, TRAF1, BCAR3, KRTCAP2, GRAMD1C, TMBIM6, BATF2, CCDC69, TWSG1, HMGB3P1, WHAMMP3,
HADHB, ULK3, TIPRL, RGS9, YDJC, SOCS5, TSLIG3C, MARCHF5, RALGAPB, RRP8, CLDN6, SNX7, TSPAN6, COMMD8, FBXL7, RBM48, CSRNP2, NPRL3, SRRM3, DCAF17, HIC1, FAM133B, RETREG2, TLCD5, CEP85,
ANKRD6, MRPL39, RAB15, ABCB10, TRAF4, PLPP3, ITGB1BP1, SMAD3, GDF5, ALG10, PUS7, PIAS2, STX6, ARHGAP22, BRMS1, PLCXD2, NDUFB7, DUSP12, RAB21, LYRM2, KCTD18, PCBD2, GYS1, DTD1, SRXN1,
PRAME, MAML2, POLR2J3, SPOCK1, SQLE, ZNF148, ATP10D, TNFRSF21, RIMS1, YKT6, UBFD1, PTPRE, NUDT14, COIL, UBE2O, CATSPERD, SGK1, PAIP2, ERRFI1, ZNF548, SOS1, MICALL1, ZC3H13, GOLIM4, HSF2BP,
ATG16L2, SMYD3, C2CD5, HAUS6, SCARNA2, NUP43, PABIR1, LAMC3, SH3RF1, COPS4, UQCRC1, SPECC1L, SNHG7, CEBPA, FZD1, INTS9, ZDHHC18, DYNLRB2, FAM131C, GEMIN7, RASGRF2, PRPF18, ARL8B, CCDC150, OS9,
TFIP11, MRPL17, TMCO6, C1RL, EAPP, RBM17, ACVR1C, FBXO4, PXYLP1, RIDA, PARM1, VTI1A, DAPK3, KIAA0232, P4HA3, EIF4EBP3, NEK4, NECAP2, PMPCB, CCDC142, TAB1, PPP1R7, STAG3L4, CHCHD5, RSPH3,
PPM1K, HM13, WDHD1, ZC3H10, NUDT22, NCBP2, DDAH2, ANO3, GPKOW, SLC25A48, ARB2A, MAPK8IP3, NCKIPSD, GSTZ1, DIAPH2, ATP6V1G1, SEC24D, WFDC10A, VGLL2, KDELR1, MAT2A, RASSF3, EEA1, SMTNL2, BTBD1,
SLC19A1, P4HTM, BNC2, GUCY1B1, KLHL42, COMTD1, RPL22L1, CNIH1, INO80D, STAU2, TTC13, PCDHGA12, DUSP11, LRRC59, SPTLC2, DLGAP1-AS1, CDKN2B-AS1, STOML1, ZNF696, PRRC2C, BOLA3, PPP1R9A, OXR1, ZNF781, PCP4,
TLR6, N4BP1, RPL11, NSMAF, STIM2, CYP4V2, VCF2, CHMP6, CSNK1G2, PSMD6, PTPRK, KAT6B, RALGAPA1, PRR7, LINC00526, NEURL3, FGF9, NUCB1, BAK1, SLC38A4, HMSD, EPRS1, ZNF326, RPS20, GUSBP4,
EIF2D, GMPS, SLCO4A1, TRIM61, LCN10, SAMD11, SOAT1, CYBRD1, KDM1A, SLC25A15, TRA2B, ADSL, OSBPL5, MED26, PARP1, CCDC6, FHIP2A, EHD1, RNF216, COMMD2, LRIG2, NABP2, PPP1R3A, GOLPH3, NUDT18,
NELFB, TUFM, KLF4, IDH3G, EEF1A2, ZCCHC8, MALL, FAM120AOS, TAF5, NCAPG2, SIRT4, ZSCAN12, NUFIP1, SH3BGRL3, GALNT4, GRIK4, MLLT11, PVT1, PDIA4, PAXBP1, DPH2, FOXK1, EMID1, TMEM97, RRP1,
UNC50, METTL2A, JADE2, PCDHAC1, SGCE, TP53I11, FYN, BACH2, ILKAP, ESCO1, ELOVL7, PKIG, FLT3LG, GUSBP1, MIR22HG, CMTR1, DPH7, ABHD12, MIR2277, TMEM35B, SNHG11, RNF152, LTBR, EID2, EARS2,
SCN3A, UNC79, BCAS4, SP4, ABHD3, ATG16L1, GRPEL2, PDE3B, STIMATE, SCRN2, FAM66C, ASNS, NDUFAB1, SECISBP2L, CD274, MIR3188, PCDHB13, VPS37A, KIF20B, RNF216P1, ENDOD1, AAAS, AEN, SF1, LIN7C,
PHTF2, AAMP, IFITM2, RAPGEF6, FOXN3, FNDC1, MORN5, USP25, AHCY, H4C5, FAM171A2, HSPH1, SLC44A3, ASF1A, TMEM65, ERBB3, ZNF746, TMEM205, PRMT7, MYH7B, ATN1, SLC25A38, PDCD11, CREM, PXDNL,
HCG11, RPL27A, PDLIM1, MYLIP, AGFG1, FAM8A1, SYNGR1, KCNJ11, OGG1, AGBL3, FRY, OVCA2, ABCA17P, CATSPER4, SOCS2, RPS10-NUDT3, SNRPE, VEGFC, ACAT1, LINC00475, MSL1, IGFBPL1, RPGR, ZC3HAV1, TRPT1,
PARL, TBX1, NDUFS6, UBE2Z, PIPOX, ADCK5, RUBCN, RNF217-AS1, NCEH1, COL6A2, ESYT2, PEG10, SPARC, RAB6A, PTPRU, AJUBA, WWC3, LXN, EID2B, SARAF, CSDE1, HEATR5A, CES3, KITLG, METTL5,
AQP3, HTR1E, SCAMP1, ZFP36L1, USP20, OAF, RNASE8, TMEM150C, DYNLL1, POLR2J, XTBD1, AKAP17A, KCNH1, MERTK, MIR330, HYKK, LPCAT1, OSTF1, MAN2B2, SULF2, PTP4A2, PARP14, AP2A2, LRRC15, RASL11B,
LUC7L, METTL2B, NDST3, PRSS12, R3HCC1, DNMBP, MIS18BP1, PAK6, HSD17B11, MIEN1, MICU3, RAB31, TLR10, AXIN1, VPS8, UBE3C, ZNF761, CERCAM, DACT1, ADAM17, OR51E2, ZNF354A, H1-1, FITM2, MOB3A,
ITGA10, SEPTIN7P2, LGR6, DNMT3A, ZNF180, ZNF783, NDRG1, FUCA1, ALKBH5, JMY, MRPS30, RAD1, CDIPT, MTCH2, PKD2L2, FAM78B, LEMD2, MCM6, OPA1, NDUFA7, KCTD12, RHOBTB3, PLEKHJ1, EDAR, POLR2C,
DAB2, TMEM222, MFAP3L, ADAP1, COQ10A, GTPBP10, P4HA1, KIF21A, ROR1, FXR1, RABGGTA, ZNF674, VPS13C, IFT46, PXT1, TMEM192, ZMIZ1, EIF4EBP2, MELTF, CRLF3, CALB2, SNAR-G1, TMCO1, FAM43A, LTBP3,
TBL2, GTF2E2, TCHP, AGAP2-AS1, SYTL2, CD80, SOX13, WDFY3-AS2, HAUS5, CREBBP, PSMD8, CFAP251, SLC60A2, FMNL2, PMS2P3, FANCI, TNFRSF10B, GRIN2C, CGRRF1, FBXO9, CXCL1, MRPL55, RERG, HADHA, RNF2,
NDUFAF4, EFHD2, CDC14B, ZNF526, TPH2, ACCS, FBXL8, TMEM116, HDDC3, KCNC1, TTC33, SEC14L1, MCFD2, UNC13B, TRPC4AP, PELI2, SLC37A2, HSBP1L1, NRF1, SCAF8, CT62, SNHG10, GBA1LP, PTGS2, TDRKH,
CENPV, MIR4645, NUDCD2, TYW5, CRTC3, MAT2B, POLR2J4, ABR, IRAK4, HDAC11, LRRC41, RBM18, LENG1, MARCHF8, FADS1, CSK, SLC37A3, C1GALT1, PEDS1-UBE2V1, ZNF689, SLC35G2, RPSA, CAPZA2, SMCHD1, ATAD1,
CHAC1, CATSPERT, CSPP1, CKAP5, PXDC1, SRSF10, PDRG1, RPS4X, SNRNP40, TMEM164, RAB11A, GLIS3, ZDHHC1, NFS1, TMED1, ZNF337, LAMTOR5, C1S, SLC5A10, ALG6, GPR3, KYAT1, OCRL, CNNM4, DYNC2I1,
CLUHP3, NIPBL, LRWD1, BARX2, ACBD7, SCNM1, GTSE1, NSG2, SNX18, ANKRD31, ITPRID2, ANKRD44, AQR, RSAD1, TGM2, PALM3, TSSK3, GNPDA1, BEND3, CYP2R1, PARP4, FKBP1A-SDCBP2, MYB, GPR37L1, COL6A4P1,
FAM225B, MYH10, STRBP, CREB3L4, PIP5K1C, CSTF2, ITM2C, ANP32B, PPP3CA
